anal canal squamous cell carcinoma
Homo sapiens, Rat Genome Database disease ontology annotations

An anal canal cancer that derives from epithelial squamous cells.

Identifier: DOID:7177
Parent terms: is a squamous cell carcinoma; is a anal canal carcinoma
Evidence codes: IAGP association of genotype and phenotype

Genes annotated directly (2):
- IKZF1 (IKAROS family zinc finger 1): IAGP from ClinVar PMID:25741868
- SLC34A3 (solute carrier family 34 member 3): IAGP from ClinVar PMID:24176905
